# NELL2

Organism: Homo sapiens
Source: Enrichr library BioPlex 2017
Set type: proteins that physically interact with the named protein or belong to its complex
Resource: http://bioplex.hms.harvard.edu/

Genes (28):
SEH1L, EGFL7, ZFP41, ZNF136, CTC1, CEP44, ZNF627, ZNF101, COLEC11, POC1A, POC1B, RNF40, ZBTB9, ATP5IF1, PXDN, PAX3, ASPH, EMILIN2, TYW3, KIF18B, MATN2, POLRMT, LTBP4, TRAF7, NICOL1,
CORO1A, ZNF408, ZBTB40
